Long Philtrum
Homo sapiens, Harmonizome dataset DisGeNET Gene-Phenotype Associations

Distance between nasal base and midline upper lip vermilion border more than 2 SD above the mean. Alternatively, an apparently increased distance between nasal base and midline upper lip vermilion border. (Human Phenotype Ontology, HP_0000343)

Link: https://www.disgenet.org/browser/0/1/0/C1865014
Set type: phenotype
Association: gene-phenotype associations curated from genetic association studies
Measurement: genetic association by data aggregation from genome-wide association and other genetic association studies

Genes (281):
ABCC8, ABCC9, ACSL4, ACTA1, ACTB, ACTG1, ADAMTSL2, ADSL, AGTR2, ALDH6A1, ALG11, ALG13, ALG8, ALG9, ANKRD11, ANTXR1, AP3B1, APC, ARHGEF2, ARHGEF6, ARID1A, ARID1B, ARVCF, ARX, ATN1,
ATP6V0A2, ATP6V1A, ATP6V1E1, ATP7A, AVP, B3GALT6, B3GLCT, BAZ1B, BCL11B, BCOR, BMP2, BRAF, BRAT1, BRPF1, BUB1B, C12orf57, CAMK2G, CAMTA1, CASK, CBL, CCDC8, CCNK, CD96, CDC42, CDC6,
CDH11, CDK10, CDKL5, CHRNG, CHST14, CHST3, CLCF1, CLCN4, CLIP2, CLTC, CNKSR2, CNOT1, CNTNAP2, COG1, COL11A1, COL11A2, COL2A1, COMT, CPLX1, CRLF1, CRTAP, CTNNB1, CUL7, DDX3X, DHCR7,
DLG3, DLL3, DMD, DSE, DVL1, DVL3, DYNC2H1, DYNC2I1, DYNC2I2, EBF3, EED, EIF2S3, ELN, ERCC6, EXOC6B, EXOSC2, EXT1, EZH2, FAR1, FBN1, FBXO11, FGD1, FGF3, FGFR1, FGFR2,
FLI1, FOXG1, FRMPD4, FTSJ1, FZD2, GABBR2, GABRD, GCK, GDI1, GJA1, GLIS3, GNE, GNPTAB, GP1BB, GPC6, GTF2I, GTF2IRD1, HCFC1, HDAC8, HES7, HIRA, HRAS, HSD17B4, HSPG2, HUWE1,
IARS2, IFT80, IFT81, IGF1R, IL1RAPL1, INPPL1, INS, IQSEC2, IRX5, JMJD1C, KAT6B, KCNAB2, KCNH1, KCNJ11, KCNJ8, KIF11, KIT, KLC4, KLHL41, KMT2A, KRAS, LFNG, LIMK1, LTBP3, LTBP4,
MAB21L1, MAF, MAP2K1, MAP2K2, MAP3K7, MAPK8IP3, MAPRE2, MARS2, MECP2, MED12, MEIS2, MESP2, MID2, MLXIPL, MOCS1, MOCS2, MTOR, MUSK, MYH3, MYMK, MYO18B, NALCN, NBAS, NEB, NEK9,
NFIB, NIPBL, NOTCH2, NOTCH3, NRAS, NRXN1, NSD1, NTNG1, NXN, OBSL1, OCLN, OCRL, OTUD6B, PAH, PAK3, PCLO, PDHA1, PDX1, PEX26, PHIP, PIEZO2, PIGN, PIGT, PIGV, PLAA,
PLOD3, PMM2, POR, PPP2R3C, PRDM16, PRMT7, PTCH1, PTCHD1, PTEN, PTH1R, PUF60, PUS1, PYCR2, RAB39B, RAD21, RERE, RFC2, RIN2, RIPPLY2, RNF135, ROR2, RPL10, RPS6KA3, RREB1, SATB2,
SC5D, SEC23A, SEC24C, SETD5, SHANK3, SIN3A, SKI, SKIC3, SLC25A24, SLC26A2, SLC2A10, SLC6A17, SLC9A7, SMARCA2, SMC1A, SMC3, SMOC1, SNAI2, SNRPB, SNX14, SPECC1L, STAG2, STEEP1, STXBP1, SUZ12,
SYP, TAF1, TAF6, TBC1D24, TBCE, TBL2, TBX1, TENM3, TMEM70, TNNI2, TPM3, TRIO, TRIP11, TRIP12, TRPS1, TSPAN7, TUBB, UBA1, UFD1, UPF3B, USP27X, USP9X, WDR35, WNT5A, XYLT1,
XYLT2, YARS2, ZC4H2, ZNF41, ZNF711, ZNF81
